# REST_HepG2_hg19_2

Organism: Homo sapiens
Source: Harmonizome dataset ENCODE Transcription Factor Binding Site Profiles
Set type: transcription factor binding site profile
Association: gene-transcription factor binding site profile associations by binding of transcription factor near transcription start site of gene in cell line
Measurement: transcription factor DNA-binding by ChIP-seq

Genes (753):
TMEM181, PBX3, ZNFX1, PDZD8, NRSN1, SNORD88B, ZNF362, ATP6V0A1, FAM161B, SEZ6L, TMEM169, MIR7-3HG, CACNA1B, COL1A2, AAMDC, DIABLO, DDI1, OSTM1, NENF, RAB41, HES3, EIF2S1, PCSK1N, HDAC6, CACNG2,
LOC100240734, SLC26A4, SLC6A5, NLRP6, DISP3, TNFRSF14, CREG2, ZNF579, EXOC3, FOXN4, FAM226B, BPIFA4P, SPIRE2, PCLO, GRIA2, TNS2, NABP2, RNF213, MIR219A2, SMPD3, HRH3, MYO1A, ART4, DNAAF8, RASL11A,
DNER, MARCHF4, SF1, TRMT5, LHFPL5, CBLN4, FSTL4, MMP24, GPR158, LGALS8-AS1, HPCAL4, PLBD2, TRIM9, MTCL3, CHAT, MIR4523, ZNF768, SLC39A3, PCDHA10, C2CD3, TUBB2A, AMER3, VSTM2A, VSIG10L, LSS,
BSN, UNC13A, AP3B2, ZNF23, TNFAIP2, TFRC, GPR35, OLFM3, DISP2, ACHE, CHPF, ST8SIA3, SVOP, MAST1, VIP, TMEM205, MAPK8IP1, OLMALINC, LGR5, TTLL11, CYP51A1, HDAC3, VGF, PRUNE2, DKK3,
OSER1, BEGAIN, SLC39A9, CPLX2, SARM1, GUCY1A2, NYAP2, TBC1D30, EGR3, ENOX1, ZNF276, BMF, ACD, GPR78, RTN2, NAT8B, SOD2, GDAP1, CACNG3, HCN2, CATSPERZ, TMTC1, MIR124-3, SLC7A14, CLTC,
PANK3, MIR1257, NEFM, GABRA1, MCEE, LHX3, ANXA5, CBLN1, IKBKG, PAQR4, GJD2, DGCR5, PECR, FDFT1, SLC5A9, ZNF197, CELF4, CYP4F29P, SUV39H2, LOC200726, BICDL1, DIRAS1, TMEM170B, MAD2L1, COL5A3,
NOL3, DRICH1, H1-4, SCN2A, SCHIP1, DPP10, ACTL6B, SYN1, RUNDC3A, KCNH4, PODXL2, MEF2D, PPFIA3, ANKRD37, KCNC3, PTPRN2, LOC100129518, ADO, ABCB6, FBXL16, KCNS2, NTSR2, MARCHF11, GSTA7P, TCERG1L,
SNX1, SYT6, GPRIN1, VTRNA1-2, SRRM3, PKP2, MIR4672, DUT, NPDC1, GNAO1, OAS3, CDH24, RESP18, HEY1, LINC00485, PHF14, LBX2, ANKRD13B, PCSK2, NEUROD1, SPATA2, GRID1, ADAM6, CLDN4, GABRG2,
TPH2, NTPCR, ABHD2, HS3ST2, RNF222, MEFV, PEX5L, CEP15, UCN, SLC38A2, SYNJ1, GDF5, MT1DP, GUCA2B, ATP6V1D, BATF2, FERD3L, CSPG5, HTR5A, FAM78B, MCM3AP-AS1, QTRT1, MISP, CDK5R2, MIR184,
HNF1A, KCNH6, SAP130, TMEM196, ANK1, HNRNPD, SNTG1, DPYSL2, HSD17B7P2, NEUROD4, TMEM43, PIGH, OPRM1, TMED2, FGF11, HTR1A, LIMD2, PRMT8, TRMT61A, MEIS3P1, LRP6, SLC39A6, IPO13, TENT2, RPH3A,
SYNDIG1L, INSM2, SLC38A12, MIR219B, PACRG, SNAP25, DYNLL2, SCG3, TMEM198, EXOC3-AS1, DRD2, APOA2, BSN-DT, XKR7, TMEM121B, BABAM2, KLHL7, ARL4C, RXFP3, CARMIL3, NELFA, PDE6D, PSD, CEACAM5, AKAIN1,
CA10, ALKBH6, EPHA10, HSD17B7, EML2, PPM1N, TSPOAP1, CHGB, PI4KB, FGF7P6, C19orf73, ZSCAN29, FSAF1, RGS17, TUBGCP4, STMN2, OTOP3, TIGD3, PUS3, FGF12, MANEAL, CDH2, MUL1, RELL2, FGD2,
ZFAS1, XKR4, DDX1, ELMO2, ARVCF, SLC35G2, RIMKLA, CAMKV, P2RX5, CDC5L, BDNF, TUBB3, EFCAB7, HDDC3, PLA2G12B, RAB3C, MAPK11, ANKRD34C, CAMK2N2, TEDC2, ABTB3, SDSL, DENND1A, NIM1K, C3orf80,
MT1IP, PJA2, PCDHGA4, ASCL4, ACSS2, CLEC10A, NSG2, CYB5R4, SPAG9, GRM2, FBXL15, YIF1A, ZDHHC8BP, DPYSL4, DDX39B, CFAP299, DUSP6, CARTPT, GRM1, SEC14L5, SYT4, HMGCR, NMS, CDK5R1, DAPK3,
HBQ1, MIR133B, ZNF440, ANP32E, CPLX3, SLCO1C1, CDC42EP2, KMT2A, AMACR, OGDHL, CHGA, TMEM229A, PHYHIPL, LRP12, FBXO44, VTRNA1-1, NEFH, MIR212, CFAP65, CNTNAP2, MYO7A, MAPK7, LIN28A, LATS1, CRMP1,
FGF7P3, HMGCS1, SLC17A6, SCG2, GSX1, HBA1, SST, CA14, LOC730101, NMNAT2, EPAS1, MSMO1, PCSK9, VPS9D1, CHCHD4, EFNB1, PPM1L, MIR124-2, KCNK12, ECSIT, SNORD12C, RAB11FIP4, EGR4, CYP27C1, TMEM131L,
LRP3, OR2Z1, ORM1, PLEKHH3, RARRES2, LIPA, QSER1, SLC5A1, HEBP2, PRG3, NRIP1, MOSMO, ZSWIM8, MX2, SEPHS1, SREBF2, NFASC, GOLGA7B, ALK, H2BC5, GRIN2A, RNF13, CNRIP1, SLC8A2, SAP30,
CALB1, TAOK1, ZNF326, ABLIM2, GPR6, CALCOCO2, GJA10, TRIQK, QSOX2, SEC11C, POLR1B, CRTC1, CENPB, CRIP2, NPPA-AS1, PCDHA5, SRRM4, ERH, ASPHD1, RGL4, ZNF688, PCDHA2, CELSR3, HBA2, FAM226A,
KCNB1, SPINT3, NPPA, KIAA0319L, RAB39A, ORM2, TFDP1, CRH, ANKS3, BCDIN3D, SLC15A4, RAI14, SLC68A1, TTC9B, CADPS, TNKS, RSF1, SYP, TSEN54, SERPINA10, CLVS1, POU4F2, GCM2, ABHD5, SYT14,
CABP1, CST6, GLS2, NPPB, SLC38A6, ACSL6, RAB37, GABRD, HPCA, NALF2, RGS7, CASKIN2, GDAP1L1, GRIN3A, NR6A1, ZSCAN4, BARHL1, UNC45A, TRPV1, CDH22, CRB2, CNTNAP5, SCGN, MATCAP1, DRD3,
MIR1282, JAK1, ASCL1, FAM24A, STEAP1, KRT33A, PAXBP1-AS1, SNORD88A, RABGAP1, CLRN1-AS1, TNR, B4GALNT4, LRRC24, RFX4, SCN1A, ELAVL3, APLP2, SLC35F4, PLEKHF1, SLITRK1, RDX, SCRT2, CATIP, HCN3, MIR1253,
ACVR1, MIR132, ACTA1, FNDC5, GLRA2, CELF3, EPC2, PPME1, RIC3, VTRNA1-3, AVPR1B, RBM45, ANKRD29, SQLE, CKMT1A, CHKA, RAB28, VEZF1, DNMT3A, SLC25A13, ABCC8, IL17F, MADD, VIL1, PRLHR,
MBP, LOC729911, SCRT1, GOT1, COQ6, TAOK3, PDE2A, LRP11, PRKN, ACVR1C, TRPC7, NCAN, DDX25, PCDHA8, GHSR, CTXN2, GLRA3, NCDN, AZI2, MIR7-3, PTPRN, UBP1, GABARAPL2, BRSK2, KCNK3,
SEZ6L2, CNTN2, GAD2, REST, PNMA2, ITGB3BP, TMEM179, INA, ZNF664, HMGN2, ZNF664-RFLNA, NELFB, SKOR1, MIR4516, L3HYPDH, MYRIP, SGMS1, GPS2, LIPG, CYP4F35P, PTPRR, CASD1, CELF6, CCDC92, MAPK8IP2,
PARD6A, NPAS4, SCAP, PLA2G4C, ZNF655, AGO1, GNPAT, GNG4, GNAO1-AS1, MPHOSPH10, IDI1, DENND6B, RBKS, RAMP2, BDKRB2, ANKHD1-EIF4EBP3, FDPS, LHX1, DPH2, CDKN2B, NPM2, BBC3, ZSWIM5, STMN3, KRT86,
PCDH8, ELOVL2, P2RX6, L1CAM, IQSEC3, ELP2, SYT5, NOA1, SPR, EXOSC3, DBX1, POU3F1, NMBR, MIR1224, GRM5, PKD1, TRIM67, SERPINC1, FAM117B, BRINP1, GRM4, PCDHA12, FBXO2, KCNH8, CKMT1B,
GEMIN8P4, VSX1, OR1I1, ADCYAP1, CHRNB2, POLR2B, SLC35F1, VSTM2L, HFM1, HCN1, CTNNA2, OR1E2, MFSD12, C2CD4A, CHRNA2, ELAVL2, ROBO3, HAUS7, ANKHD1, KCNC1, NXPH1, SCN3B, ARMC5, SCAMP5, PTPRT,
GAD1, SEZ6, AGPAT5, GABBR2, CEMIP, TMEM145, VWC2L, JKAMP, PCDHA13, P2RX5-TAX1BP3, PCSK1, GALNT9, LRIT2, HSBP1, SCD, RIMS2, SERPINA3, HIC1, STXBP5L, LAMP5, ATP6V1B2, LOX, PENK, PPIP5K1, KCNC2,
SLC12A5, CYP4F30P, GRIN1, CEP68, MGAT5B, PRSS45P, HHATL, CNGA3, FITM2, MUC1, LHFPL4, OR1E1, FBLL1, TMEM151B, CCDC6, ZDHHC22, RARS1, PTPN18, B9D1, MIR3616, GLRA1, FMN2, CCDC159, POU4F3, UNC80,
NRXN1, LARGE2, CLRN1, ONECUT2, BEX1, BSX, FGF18, PANX3, CPLX1, ST8SIA5, CRYBA2, TKT, C8orf82, VTN, GABRB3, PPARGC1A, HES1, CMAS, SCN8A, FSTL5, GFI1B, CPNE4, PPM1E, MIR3675, ZNF79,
CPNE9, NAT9, ACAT2
